M1 macrophage:Lung
Homo sapiens, Enrichr library CellMarker Augmented 2021

Set type: marker genes of a cell type
Resource: http://biocc.hrbmu.edu.cn/CellMarker/

Genes (101):
- CCL3 (C-C motif chemokine ligand 3)
- CASP4 (caspase 4)
- GBP1 (guanylate binding protein 1)
- IL1RN (interleukin 1 receptor antagonist)
- IRF9 (interferon regulatory factor 9)
- CD68 (CD68 molecule)
- CCRL2 (C-C motif chemokine receptor like 2)
- AQP9 (aquaporin 9)
- SIGLEC7 (sialic acid binding Ig like lectin 7)
- UBA7 (ubiquitin like modifier activating enzyme 7)
- IFIH1 (interferon induced with helicase C domain 1)
- SLAMF7 (SLAM family member 7)
- TFEC (transcription factor EC)
- EPSTI1 (epithelial stromal interaction 1)
- OAS2 (2'-5'-oligoadenylate synthetase 2)
- CD300C (CD300c molecule)
- MNDA (myeloid cell nuclear differentiation antigen)
- IFI35 (interferon induced protein 35)
- PSMB9 (proteasome 20S subunit beta 9)
- CXCL11 (C-X-C motif chemokine ligand 11)
- FPR3 (formyl peptide receptor 3)
- HLA-E (major histocompatibility complex, class I, E)
- IL10RB (interleukin 10 receptor subunit beta)
- GPR84 (G protein-coupled receptor 84)
- APOL3 (apolipoprotein L3)
- DHX58 (DExH-box helicase 58)
- CCR5 (C-C motif chemokine receptor 5)
- APOL1 (apolipoprotein L1)
- SLC7A7 (solute carrier family 7 member 7)
- CYBB (cytochrome b-245 beta chain)
- NCF2 (neutrophil cytosolic factor 2)
- LGALS9 (galectin 9)
- IFI30 (IFI30 lysosomal thiol reductase)
- HCK (HCK proto-oncogene, Src family tyrosine kinase)
- CTSS (cathepsin S)
- CD86 (CD86 molecule)
- CASP1 (caspase 1)
- IRF1 (interferon regulatory factor 1)
- BCL2A1 (BCL2 related protein A1)
- LY86 (lymphocyte antigen 86)
- SIGLEC9 (sialic acid binding Ig like lectin 9)
- GBP3 (guanylate binding protein 3)
- PLEK (pleckstrin)
- LY96 (lymphocyte antigen 96)
- CCR1 (C-C motif chemokine receptor 1)
- CARD16 (caspase recruitment domain family member 16)
- RSAD2 (radical S-adenosyl methionine domain containing 2)
- MS4A14 (membrane spanning 4-domains A14)
- TYMP (thymidine phosphorylase)
- FGR (FGR proto-oncogene, Src family tyrosine kinase)
- PARP9 (poly(ADP-ribose) polymerase family member 9)
- TYROBP (transmembrane immune signaling adaptor TYROBP)
- GBP2 (guanylate binding protein 2)
- CCL4L2 (C-C motif chemokine ligand 4 like 2)
- TLR8 (toll like receptor 8)
- SLC15A3 (solute carrier family 15 member 3)
- CSF2RB (colony stimulating factor 2 receptor subunit beta)
- CCL4 (C-C motif chemokine ligand 4)
- FCGR3A (Fc gamma receptor IIIa)
- IFI44 (interferon induced protein 44)
- FCER1G (Fc epsilon receptor Ig)
- MS4A7 (membrane spanning 4-domains A7)
- C3AR1 (complement C3a receptor 1)
- CXCL9 (C-X-C motif chemokine ligand 9)
- HK3 (hexokinase 3)
- HLA-DMA (major histocompatibility complex, class II, DM alpha)
- TNFSF10 (TNF superfamily member 10)
- MS4A4A (membrane spanning 4-domains A4A)
- MPEG1 (macrophage expressed 1)
- SLAMF8 (SLAM family member 8)
- C1QA (complement C1q A chain)
- TAPBPL (TAP binding protein like)
- TREM1 (triggering receptor expressed on myeloid cells 1)
- TNFRSF14 (TNF receptor superfamily member 14)
- LYZ (lysozyme)
- TLR1 (toll like receptor 1)
- NCF1C (neutrophil cytosolic factor 1C (pseudogene))
- IRF2 (interferon regulatory factor 2)
- RNASE6 (ribonuclease A family member 6)
- CSF1R (colony stimulating factor 1 receptor)
- MX1 (MX dynamin like GTPase 1)
- IFIT3 (interferon induced protein with tetratricopeptide repeats 3)
- CCL8 (C-C motif chemokine ligand 8)
- PTAFR (platelet activating factor receptor)
- CLEC10A (C-type lectin domain containing 10A)
- SIGLEC1 (sialic acid binding Ig like lectin 1)
- CXCL10 (C-X-C motif chemokine ligand 10)
- TLR2 (toll like receptor 2)
- SAMD9L (sterile alpha motif domain containing 9 like)
- TNFSF13B (TNF superfamily member 13b)
- TAP1 (transporter 1, ATP binding cassette subfamily B member)
- ICAM1 (intercellular adhesion molecule 1)
- IL1B (interleukin 1 beta)
- RTP4 (receptor transporter protein 4)
- OASL (2'-5'-oligoadenylate synthetase like)
- OAS1 (2'-5'-oligoadenylate synthetase 1)
- ADAMDEC1 (ADAM like decysin 1)
- LILRB2 (leukocyte immunoglobulin like receptor B2)
- CD14 (CD14 molecule)
- B2M (beta-2-microglobulin)
- MARCO (macrophage receptor with collagenous structure)
